Cell type: Ovarian cell, Ovary, Ovarian Cancer
Species: Homo sapiens
Database: CellMarker 2.0
Papers: Oncostatin M Receptor-Targeted Antibodies Suppress STAT3 Signaling and Inhibit Ovarian Cancer Growth. Cancer research 2021 (PMID 34380633)
Tissue: Ovary
Condition: Ovarian Cancer

Marker genes (7):
- ALDH1A1 (aldehyde dehydrogenase 1 family member A1): reported as ALDH1; experiment (PMID 34380633)
- CD44 (CD44 molecule (IN blood group)): experiment (PMID 34380633)
- EPCAM (epithelial cell adhesion molecule): experiment (PMID 34380633)
- KLK6 (kallikrein related peptidase 6): experiment (PMID 34380633)
- MMP7 (matrix metallopeptidase 7): experiment (PMID 34380633)
- NECTIN3 (nectin cell adhesion molecule 3): reported as CD113; experiment (PMID 34380633)
- PROM1 (prominin 1): reported as CD133; experiment (PMID 34380633)
